GO term: heme oxidation
Species: Arabidopsis thaliana
Database: Gene Ontology annotations
Description: The chemical reactions and pathways resulting in the loss of electrons from one or more atoms in heme.
Identifier: GO:0006788
Synonyms: haem oxidation
Parent terms: is a heme metabolic process; part of porphyrin-containing compound catabolic process
Aspect: biological process
Evidence codes: IEA electronic annotation

Genes annotated directly: involved in, IEA (4):
HO2 HO3 HO4 TED4
